Organism: Rattus norvegicus
Source: Rat Genome Database disease ontology annotations
Evidence codes: ISO sequence orthology

Genes annotated directly (9):
- Satb2 (SATB homeobox 2): ISO from ClinVar PMID:25741868
- Pogz (pogo transposable element derived with ZNF domain): ISO from ClinVar PMID:25533962
- Puf60 (poly-U binding splicing factor 60): ISO from ClinVar PMID:25741868
- Alx4 (ALX homeobox 4): ISO from ClinVar PMID:19692347
- Gnaq (G protein subunit alpha q): ISO from ClinVar PMID:23656586
- Pten (phosphatase and tensin homolog): ISO from CTD PMID:9286463
- Mcm7 (minichromosome maintenance complex component 7): ISO from ClinVar
- Mrtfb (myocardin related transcription factor B): ISO from ClinVar PMID:37013900
- Hecw2 (HECT, C2 and WW domain containing E3 ubiquitin protein ligase 2): ISO from ClinVar

Disease: anisometropia
A condition of an inequality of refractive power of the two eyes.
Identifier: DOID:12273
Parent terms: is a refractive error
